Gene list: PMC5752532-oncotarget-08-109436-s004.xlsx-Cancer Vs CIN-up-Cell Cycle
Species: Homo sapiens
Database: Enrichr library Rummagene signatures
Study: PMC5752532
Set type: gene sets mined from supplementary tables of open-access papers
Resource: https://rummagene.com/

Labelled up (14):
ABL1, BUB3, CDC23, CDK2, CREBBP, E2F1, E2F3, MAD2L1, MCM3, ORC2, PRKDC, RAD21, RBL1, WEE1
